Organism: Mus musculus
Source: miEAA, miRWalk GO mature

microRNAs (22):
mmu-let-7b-5p mmu-miR-9-5p mmu-miR-362-5p mmu-miR-140-5p mmu-miR-26a-5p mmu-miR-27b-3p mmu-miR-340-5p mmu-miR-297a-5p mmu-miR-17-5p mmu-miR-149-5p mmu-miR-150-5p mmu-miR-494-3p mmu-miR-124-3p mmu-miR-223-3p mmu-miR-222-3p mmu-miR-425-5p mmu-miR-221-3p mmu-miR-541-5p mmu-miR-301b-3p mmu-miR-15a-5p mmu-miR-34b-5p mmu-miR-122-5p

microRNA set: GO0008354 germ cell migration
